# YY1-21170310-MESC-MOUSE

Organism: Mus musculus (genes given as human orthologs)
Source: Harmonizome dataset ChEA Transcription Factor Binding Site Profiles
Set type: transcription factor binding site profile
Association: gene-transcription factor binding site profile associations from low-throughput or high-throughput transcription factor functional studies
Measurement: association by data aggregation

Genes (432):
AARS1 AARS2 ACO2 ACP2 ACTB ACTR3B ACTR8 ADAMTS4 ADGRL1 ADGRL3 AHI1 AKAP3 AKT1S1 ALG3 AP2B1 APOA2 APOBR ASIC1 ATF7IP ATG14 ATP13A1 ATP6V0A1 ATP8B1 AXIN2 B3GNT2
BAD BAK1 BNIP1 BNIP5 BRSK1 C15orf61 C16orf89 C1orf174 C7orf25 C9orf72 C9orf78 CALM1 CAMKMT CAMLG CAMTA2 CAPN8 CAPRIN1 CAPRIN2 CARD9 CARMIL1 CARNS1 CCDC117 CCDC124 CCDC142 CCDC167
CCDC174 CCDC25 CD109 CD244 CDIN1 CDK12 CDKN2D CELF5 CENPB CENPL CEP250 CFAP418 CHCHD2 CHD2 CHFR CIPC CLIC6 CLIP1 CLMB CLPB CNPY4 COG4 COQ9 COX10 CPEB4
CR2 CRELD2 CRTAC1 CRYZ CSTF2T CXXC1 CYB561A3 CYB5R5 CYLC2 DAXX DCTN4 DCX DDX47 DEDD DENND6A DEPTOR DGKG DGLUCY DHPS DIAPH1 DMAC2 DNAJC11 DOHH DPAGT1 DPY19L2
DR1 DRC12 DSN1 E2F3 ECH1 EEF1E1 EEPD1 EHD3 EIF2B5 EIF3B EIF4ENIF1 ELAVL1 EPHB4 EXD2 EXOC7 EXOSC2 FAM117A FAM174B FAM204A FARS2 FARSA FBXL19 FBXO36 FBXO42 FEM1A
FGFR4 FIG4 FKBP6 FNBP4 FPGS FRAT1 FUZ FZD8 GAB1 GABRP GAL3ST3 GAP43 GATB GBA1 GK5 GNG3 GNG4 GPATCH3 GPATCH4 GPN1 GRAMD1B GRIN2D GTF2IRD2 GTF3C6 H2AB1
HACD2 HEMK2 HEXIM1 HINT1 HOXA1 HSF1 IER2 IK IMMT ING4 INO80B INTU ITLN1 ITPR1 KAT8 KATNB1 KCTD16 KDM3A KDM5C KHDC4 KIAA0232 KIAA0319L KLHDC10 KMT5C KNL1
KNSTRN KPTN KRT86 LARS2 LEMD2 LRRC41 MAML2 MAP1LC3B MAP3K5 MCM5 MDGA1 MEGF9 METAP1D METTL16 MFSD11 MIR129-2 MIR146B MIR582 MIX23 MKRN1 MLLT11 MORF4L1 MOSPD3 MPC2 MRPL11
MRPL19 MRPL21 MRPL36 MRPS11 MRPS14 MRPS15 MRPS18A MRPS27 MRPS7 MTF2 MTX3 MVB12B MYD88 MYNN N4BP1 NAA60 NACA NAGPA NARF NCOA1 NDUFA3 NDUFA6 NDUFA8 NDUFAF8 NDUFB5
NDUFB8 NDUFS7 NELFA NFATC2IP NFE2L1 NFS1 NGDN NLGN1 NMT1 NPC1L1 NPM1 NR1D1 NR3C1 NRBP1 NSMCE4A NSUN7 NUDT4 NUF2 NUP35 OARD1 OASL OSBPL11 OXA1L P4HA2 PCBP1
PCIF1 PDGFB PDS5B PDSS2 PFDN6 PHB2 PHF13 PICK1 PIK3C3 PLCB3 PLOD3 PNISR PNPLA6 PPP1R10 PPP1R21 PRKCSH PRORP PRPF3 PRPF38B PRPSAP1 PRR14 PRRT2 PSMB5 PSMC5 PSMD7
PTBP1 PTMA PTPA PTRH1 RAB30 RABL3 RAD51B RBM14 RPA2 RPF1 RPL13A RPL18 RPL34 RPL4 RPN1 RPP30 RPS16 RPS27 RPTOR RPUSD4 RRM1 RRP15 RTN4IP1 RXRB S100A1
SAAL1 SALL2 SARS2 SBK2 SCNN1G SCYL3 SDF4 SEC14L2 SEC23B SEC23IP SEC24A SEMA4A SENP3 SEPTIN1 SEPTIN6 SET SFI1 SFSWAP SH3BP5L SHLD1 SHOC2 SIN3A SIRT2 SIX6 SLC25A26
SLC36A2 SLC39A9 SLC5A8 SLC68A1 SLIRP SLX4IP SMCR8 SMIM11 SMYD5 SNAP25 SNORD32A SNORD35B SNORD43 SNORD4A SNORD88A SNRNP35 SNURF SNW1 SNX11 SOCS2 SP1 SP140 SP3 SPACA5 SPDYA
SPINDOC SPRYD4 SREK1IP1 STX12 TAB1 TAF5 TCP1 TET1 THAP1 THBS3 THRA TIMM21 TM9SF4 TMED10 TMED9 TMEM101 TMEM134 TMEM39A TMEM87B TMEM94 TNFAIP8 TNRC6B TOR1AIP1 TP53 TPGS1
TRIR TRPV1 TSC1 TSPYL5 TSSK6 TTC27 TXNDC15 TXNL4B TYRO3 TYRP1 TYW2 U2AF2 UBA52 UBE2N UBE2T UBE3B UFC1 UFD1 UQCRB UQCRC1 URM1 USE1 USF1 USP29 USP33
VPS11 VPS16 VPS35L VPS50 WBP1L WDR18 WDR46 WDR48 YARS2 YWHAZ ZBED6 ZBTB17 ZBTB40 ZCCHC4 ZCWPW1 ZFP37 ZFP42 ZFP64 ZNF143 ZNF175 ZNF207 ZNF260 ZNF449 ZNF518A ZNF524
ZNF563 ZNF689 ZNF740 ZNF839 ZNF878 ZNHIT3 ZZEF1

Study: PMID:21170310
